Organism: Homo sapiens
Source: CellMarker 2.0
Tissue: Undefined
Condition: normal

Marker genes (1):
- OLIG2 (oligodendrocyte transcription factor 2): experiment (PMID 32221280)

Cell type: Oligodendroglial cell, Undefined
Papers: Human iPSC-derived mature microglia retain their identity and functionally integrate in the chimeric mouse brain. Nature communications 2020 (PMID 32221280)
